Organism: Caenorhabditis elegans
Source: Alliance of Genome Resources curated wild-type expression

Genes expressed here (71):
- alg-1 (Protein argonaute-1): (Nematoda Life Stage, in situ reporter) PMID:19627982
- alx-1 (Apoptosis-linked gene 2-interacting protein X 1): (Nematoda Life Stage, in situ reporter) PMID:16236769
- apr-1 (Adenomatous polyposis coli protein;Adenomatous polyposis coli protein-related protein 1): (Nematoda Life Stage, immunohistochemistry) PMID:10766743
- atg-4.1 (Cysteine protease atg-4.1): (Nematoda Life Stage, in situ reporter) PMID:17244357
- bar-1 (Beta-catenin/armadillo-related protein 1): (Nematoda Life Stage, immunohistochemistry) PMID:9716532
- cdf-1 (Cation diffusion facilitator family protein 1;Zinc transporter 1): (Nematoda Life Stage, in situ reporter) PMID:12015965
- ceh-20 (Homeobox protein ceh-20): (Nematoda Life Stage, in situ reporter) PMID:15750187; (Nematoda Life Stage, in situ reporter) PMID:19643105; 1 more
- cki-1 (Cyclin-dependent kinase inhibitor 1): (Nematoda Life Stage, in situ reporter) PMID:17251264; (Nematoda Life Stage, in situ reporter) PMID:9716524
- cki-2 (Cyclin-dependent kinase inhibitor domain-containing protein): (Nematoda Life Stage, in situ reporter) PMID:19597327
- dab-1 (PID domain-containing protein): (Nematoda Life Stage, in situ reporter) PMID:14630941
- daf-12 (Nuclear hormone receptor HR3;Nuclear hormone receptor family member daf-12): (Nematoda Life Stage, in situ reporter) PMID:10859169
- ddb-1 (DNA damage-binding protein 1): (Nematoda Life Stage, in situ reporter) PMID:17145765
- dep-1 (Receptor-type tyrosine-protein phosphatase dep-1): (Nematoda Life Stage, in situ reporter) PMID:15901674
- dpl-1 (Transcription factor dpl-1): (Nematoda Life Stage, immunohistochemistry) PMID:11463372
- dpy-22 (Mediator of RNA polymerase II transcription subunit 12): (Nematoda Life Stage, in situ reporter) PMID:12441291
- dre-1 (F-box domain-containing protein;F-box protein dre-1): (Nematoda Life Stage, in situ reporter) PMID:17336909
- ect-2 (Protein ECT2): (Nematoda Life Stage, in situ reporter) PMID:16170304
- egl-17 (uncharacterized protein): (Nematoda Life Stage, in situ reporter) PMID:16239437; (Nematoda Life Stage, in situ reporter) PMID:14752159
- egl-18 (Putative transcription factor egl-18): (Nematoda Life Stage, in situ reporter) PMID:12399309
- eor-1 (C2H2-type domain-containing protein;Zinc finger protein): (Nematoda Life Stage, in situ reporter) PMID:12130541
- eor-2 (EOR-2): (Nematoda Life Stage, in situ reporter) PMID:12130541
- eps-8 (SAM domain-containing protein;SH3 domain-containing protein): (Nematoda Life Stage, in situ reporter) PMID:16688213
- evl-20 (ADP-ribosylation factor-like protein 2): (Nematoda Life Stage, in situ reporter) PMID:12015966
- gon-14 (HAT C-terminal dimerization domain-containing protein): (Nematoda Life Stage, in situ reporter) PMID:16322520
- lag-2 (Protein lag-2): (Nematoda Life Stage, in situ reporter) PMID:14960273
- let-23 (Receptor tyrosine-protein kinase let-23;receptor protein-tyrosine kinase): (Nematoda Life Stage, in situ reporter) PMID:8612272; (Nematoda Life Stage, immunohistochemistry) PMID:10359617
- let-418 (Protein let-418): (Nematoda Life Stage, in situ reporter) PMID:11076750
- let-502 (Rho-associated protein kinase let-502): (Nematoda Life Stage, in situ reporter) PMID:22975323
- let-60 (Ras protein let-60): (Nematoda Life Stage, in situ reporter) PMID:9533963
- let-7 (ncRNA): (L3 larva Ce, in situ reporter) PMID:16217741
- let-765 (Protein strawberry notch homolog): (Nematoda Life Stage, in situ reporter) PMID:20230814
- lin-11 (Protein lin-11): (Nematoda Life Stage, in situ reporter) PMID:12736204; (Nematoda Life Stage, in situ reporter) PMID:16239437; 1 more
- lin-12 (lin-12/Notch intracellular domain): (Nematoda Life Stage, in situ reporter) PMID:8647389; (Nematoda Life Stage, in situ reporter) PMID:9671583; 1 more
- lin-14 (Protein lin-14): (Nematoda Life Stage, immunohistochemistry) PMID:2922060; (Nematoda Life Stage, immunohistochemistry) PMID:1916265
- lin-25 (Protein lin-25): (Nematoda Life Stage, immunohistochemistry) PMID:9806929
- lin-31 (Protein lin-31): (Nematoda Life Stage, immunohistochemistry) PMID:11102360; (Nematoda Life Stage, immunohistochemistry) PMID:9604932
- lin-35 (Retinoblastoma-like protein homolog lin-35): (Nematoda Life Stage, immunohistochemistry) PMID:9875852
- lin-36 (Protein lin-36): (Nematoda Life Stage, in situ reporter) PMID:10393123
- lin-39 (Homeobox protein lin-39): (Nematoda Life Stage, immunohistochemistry) PMID:9486792; (Nematoda Life Stage, immunohistochemistry) PMID:21708144; 2 more
- lin-4 (ncRNA): (Nematoda Life Stage, in situ reporter) PMID:16217741
- lin-53 (putative histone-binding protein lin-53): (Nematoda Life Stage, in situ reporter) PMID:9875852
- lip-1 (Dual specificity protein phosphatase lip-1): (Nematoda Life Stage, in situ reporter) PMID:17511512; (Nematoda Life Stage, in situ reporter) PMID:11161219; 1 more
- mab-5 (Homeobox protein mab-5): (Nematoda Life Stage, immunohistochemistry) PMID:8103754
- mir-48 (ncRNA): (L3 larva Ce, in situ reporter) PMID:16217741
- mir-61 (ncRNA): (Nematoda Life Stage, in situ reporter) PMID:19235721; (Nematoda Life Stage, in situ reporter) PMID:16239437
- mir-84 (ncRNA): (Nematoda Life Stage, in situ reporter) PMID:15766527
- nhr-25 (Nuclear hormone receptor family member nhr-25): (Nematoda Life Stage, in situ reporter) PMID:15314147
- osm-11 (Notch ligand osm-11): (Nematoda Life Stage, immunohistochemistry) PMID:18700817; (Nematoda Life Stage, in situ reporter) PMID:18700817
- pak-1 (Serine/threonine-protein kinase pak-1): (Nematoda Life Stage, in situ reporter) PMID:23019370
- plx-1 (Sema domain-containing protein): (Nematoda Life Stage, in situ reporter) PMID:15716342; (Nematoda Life Stage, in situ reporter) PMID:15936335; 1 more
- pry-1 (Axin-like protein pry-1): (Nematoda Life Stage, in situ reporter) PMID:12023307
- puf-8 (PUM-HD domain-containing protein): (Nematoda Life Stage, in situ reporter) PMID:16908630
- ref-2 (Zinc finger transcription factor ref-2): (Nematoda Life Stage, immunohistochemistry) PMID:12091304
- sel-1 (S5 DRBM domain-containing protein): (Nematoda Life Stage, immunohistochemistry) PMID:9043078
- sel-2 (Putative neurobeachin homolog): (Nematoda Life Stage, in situ reporter) PMID:17215302
- sel-8 (Protein lag-3): (Nematoda Life Stage, in situ reporter) PMID:10884418
- sem-4 (Spalt-like protein sem-4): (Nematoda Life Stage, in situ reporter) PMID:10926783
- sem-5 (Sex muscle abnormal protein 5): (Nematoda Life Stage, in situ reporter) PMID:16495308
- set-1 (Histone-lysine N-methyltransferase set-1;SET domain-containing protein): (Nematoda Life Stage, in situ reporter) PMID:12119097
- set-16 (PHD-type domain-containing protein): (Nematoda Life Stage, in situ reporter) PMID:20188723
- set-2 (Histone-lysine N-methyltransferase set-2): (Nematoda Life Stage, in situ reporter) PMID:20188723; (Nematoda Life Stage, in situ reporter) PMID:17967446
- smo-1 (Small ubiquitin-related modifier): (Nematoda Life Stage, in situ reporter) PMID:15466489
- smp-1 (Sema domain-containing protein;Semaphorin-1A): (Nematoda Life Stage, in situ reporter) PMID:15936335
- sop-3 (Mediator complex subunit 1;Mediator of RNA polymerase II transcription subunit 1.1): (Nematoda Life Stage, in situ reporter) PMID:11171401
- sur-2 (Mediator of RNA polymerase II transcription subunit 23): (Nematoda Life Stage, in situ reporter) PMID:7557379
- sur-5 (Acetoacetyl-CoA synthetase): (Nematoda Life Stage, in situ reporter) PMID:9671465
- trr-1 (Transcription-associated protein 1): (Nematoda Life Stage, immunohistochemistry) PMID:15068795
- unc-62 (Homeobox protein unc-62): (Nematoda Life Stage, in situ reporter) PMID:17244357; (Nematoda Life Stage, in situ reporter) PMID:19643105
- vav-1 (Protein vav;Protein vav-1): (Nematoda Life Stage, in situ reporter) PMID:16239437
- vrk-1 (Serine/threonine-protein kinase VRK1): (Nematoda Life Stage, in situ reporter) PMID:19679119
- wdr-5.1 (WD repeat-containing protein wdr-5.1): (Nematoda Life Stage, in situ reporter) PMID:17967446

Structure: P7.p hermaphrodite
Identifier: WBbt:0008129
Parent terms: is a P7.p; is a vulval precursor cell
